# KCMF1 (potassium channel modulatory factor 1)

Organism: Homo sapiens
Source: ChEA3 tissue library, retina
Content: genes co-expressed with the factor in samples of this tissue

Co-expressed genes (300):
TRIB3, AARS1, TBK1, CCDC86, SARS1, GCC1, GARS1, SACK1G, AREG, OSER1, SNX9, SQSTM1, MKNK2, TARS1, HYOU1, HSPA9, CLINT1, PROSER2, EIF2S2, AATF, PTPRH, FTH1P4, WASHC5, MOB3C, FLNB,
TRIM25, PPP1R15A, ATG101, MARS1, UPP1, HSPA5, ADCK2, BCAR3, NARS1, PIP5KL1, GOLPH3, RP11-314N13.10, KLF4, LA16C-60H5.7, RPL12P14, AK2, XPOT, PRKAG2, ATXN1L, GHSR, ARHGEF16, EIF3I, ARHGEF35, SESN2, RBCK1,
SLC39A14, ARFGEF2, HOXD3, TPT1P13, UTP4, ELK1, ERFE, TFE3, DNAJA2, YARS1, EID3, TBC1D20, RPF2, DDX31, SDHB, RPS6KA1, SLC35F2, NUB1, TNFRSF10A, BTF3P6, ARRDC2, TESK2, TCEA1, CDCP1, ADM2,
TM4SF19, PIP4K2C, RPL41P2, PLP2, PRELID3B, HOXD8, ESYT1, CPT1A, DBNDD2, GDF15, RAB19, TOP1MT, PXDC1, LCN2, RP11-592N21.1, KRT18P60, GFPT2, NIBAN1, MED10, TRIML2, RP11-49I11.2, KLHDC7B, ABCF2, BAIAP2L1, PAQR7,
RRAGC, MTHFD1L, AC068491.3, ARHGEF34P, ELL, CEBPB, PATL1, HSPE1P26, SPR, NOB1, ARHGEF28, ITCH, WDR45, IMP4, IL6, C11orf91, RP3-391O22.3, SDC4, CTNNA1, TOR1B, GNL3L, TMED7-TICAM2, NEURL3, VRK2, FAM25A,
MRPL49, MRPS15, TRIP10, STK4, LBX2, AFAP1L1, DERL1, UTP14A, FDPSP7, MAGOH3P, MAFG, FTH1P1, AXIN1, GP1BA, RP11-28B23.1, LRRC42, BLZF2P, NRDC, KPNA6, PCBP2P1, RP11-1074O12.1, RP4-803A2.2, CANX, AC016831.6, EPOR,
VAMP7, HOXD9, CDC42P1, IARS1, RELB, AC013467.1, LOC102724560, FECH, ZNF600, RAB29, RPS5P2, M6PR, SPTLC1, SRXN1, PPIAP16, LONRF3, PSORS1C2, RGL3, KRT18, SBNO2, MTMR12, RP11-50I19.1, DUXAP8, HERPUD1, DUSP5,
CBS, SLC10A5P1, RP1-169P22.2, CHMP4C, ZFAND2A, HNRNPF, ATXN2L, MARK3P3, ZNF593, OSBP, OSMR, ATP6V1E2, NANOGP9, KDSR, CPNE1, HAX1, RP11-713C19.1, XBP1, NANP, TP53TG5, ANKRD27, MOCOS, SNX24, AIFM2, MRPS10,
PCK2, SLC4A11, RP11-191L9.5, NSUN2, MBD2, NBEAP3, RP11-686G8.1, EIF3FP1, CARS1, RP1-292B18.1, ASIP, HOXD4, WNT7B, IGFL1P2, RP11-456N14.6, NIP7, ZNF622, EIF1, LAMB3, EEF1D, CSNK2A1, GTF2H1, RP11-1029F8.1, RP11-49I11.3, OLA1,
PABPC1L, LITAF, SLFNL1, DNAJB6, PIM3, UAP1, SEPHS2, TICAM1, RPL8, TRIM80P, ERRFI1, FDPSP3, RPL23AP2, TRIM7, CCT4, DDIT3, HSBP1L1, NFKBIB, SMURF2P1, DDX27, RNF39, SH3KBP1, BTN2A1, ALS2CL, TMEM54,
AL356585.1, AL356585.2, AL109923.1, SLCO4A1, ERBB3, RP11-496I2.5, RP11-87N3.6, RP11-466H18.1, EREG, RGS19, RPL36AP33, MRGBP, CXCL8, FAM209A, ATG3, ATP6V0E1P1, PISD, TM4SF19-DYNLT2B, RP11-96C23.12, GPRC5D, RP11-274J7.3, ATIC, CDV3, SFTPA1, PPARG,
RER1, POFUT1, RP11-429A20.2, MLX, FLII, SNAPC1, ZNF598, HELZ2, C1QL4, SNX8, RP11-244H3.4, ZNFX1, AC005105.2, MRPS27, GSPT1, RP11-864N7.2, SMCR8, FTH1, FBLIM1, TMEM200B, RP11-670E13.3, ARMC7, RAB3D, MT1JP, STAU1
